regulation of brood size (GO:0060378)
Mus musculus, miEAA, GO Annotations indirect mature

microRNAs (3):
mmu-miR-136-5p mmu-miR-15a-5p mmu-miR-26a-5p
